T cell migration
Homo sapiens, Harmonizome dataset GO Biological Process Annotations 2023

The movement of a T cell within or between different tissues and organs of the body. (Gene Ontology, GO_0072678)

Link: http://amigo.geneontology.org/amigo/term/GO_0072678
Set type: biological process
Association: gene-biological process associations from curated gene annotations
Measurement: association by literature curation

Genes (18):
- CCL20 (C-C motif chemokine ligand 20)
- CCL26 (C-C motif chemokine ligand 26)
- CCL3 (C-C motif chemokine ligand 3)
- CCR6 (C-C motif chemokine receptor 6)
- CD99 (CD99 molecule (Xg blood group))
- CXCL10 (C-X-C motif chemokine ligand 10)
- CXCL11 (C-X-C motif chemokine ligand 11)
- CXCL16 (C-X-C motif chemokine ligand 16)
- DEFA1 (defensin alpha 1)
- GPR183 (G protein-coupled receptor 183)
- MSN (moesin)
- MYO1G (myosin IG)
- PIK3CD (phosphatidylinositol-4,5-bisphosphate 3-kinase catalytic subunit delta)
- PIK3CG (phosphatidylinositol-4,5-bisphosphate 3-kinase catalytic subunit gamma)
- S1PR1 (sphingosine-1-phosphate receptor 1)
- SLC12A2 (solute carrier family 12 member 2)
- XG (Xg glycoprotein (Xg blood group))
- ZAP70 (zeta chain of T cell receptor associated protein kinase 70)
